GO term: NADPH-hemoprotein reductase activity
Species: Macaca mulatta
Database: Gene Ontology annotations
Description: Catalysis of the reaction: NADPH + H+ + n oxidized hemoprotein = NADP+ + n reduced hemoprotein.
Identifier: GO:0003958
Synonyms: NADPH-ferrihemoprotein reductase activity; NADPH:cytochrome c reductase activity; NADPH:cytochrome P450 reductase activity
Parent terms: is a oxidoreductase activity, acting on NAD(P)H, heme protein as acceptor
Aspect: molecular function
Evidence codes: IBA biological aspect of ancestor; IEA electronic annotation

Genes annotated directly (3):
- MTRR (5-methyltetrahydrofolate-homocysteine methyltransferase reductase): enables, IEA
- NDOR1 (NADPH dependent diflavin oxidoreductase 1): enables, IEA
- POR (cytochrome p450 oxidoreductase): enables, IBA; IEA
